Curated Gene Ontology annotations of one organism
Evidence codes: ISS sequence or structural similarity

mitochondrial inner membrane (cellular component, GO:0005743)
- MT-CYB (Cytochrome b): located in, ISS

Organism: Trinycteris nicefori
